# FoxO signaling pathway

Organism: Homo sapiens
Source: miEAA, miRPathDB KEGG mature

microRNAs (168):
hsa-miR-4789-5p hsa-miR-212-3p hsa-miR-5696 hsa-miR-19a-3p hsa-miR-29a-3p hsa-miR-370-3p hsa-miR-106a-5p hsa-miR-29b-3p hsa-miR-185-5p hsa-miR-590-5p hsa-miR-520g-5p hsa-miR-429 hsa-miR-450a-2-3p hsa-miR-497-5p hsa-miR-21-5p hsa-miR-125b-1-3p hsa-miR-4689 hsa-miR-6841-5p hsa-miR-132-3p hsa-miR-15a-5p hsa-miR-182-5p hsa-miR-340-5p hsa-miR-572 hsa-miR-1263 hsa-miR-378a-3p
hsa-miR-424-5p hsa-miR-130a-3p hsa-miR-4272 hsa-miR-483-3p hsa-miR-499a-5p hsa-miR-21-3p hsa-miR-27b-3p hsa-miR-200b-3p hsa-miR-1908-3p hsa-miR-425-5p hsa-miR-7-5p hsa-miR-222-3p hsa-let-7a-3p hsa-miR-15b-5p hsa-miR-503-3p hsa-let-7g-5p hsa-miR-10b-5p hsa-miR-668-3p hsa-miR-944 hsa-miR-148b-3p hsa-miR-3927-5p hsa-miR-543 hsa-miR-9-5p hsa-miR-208b-3p hsa-miR-98-5p
hsa-miR-196b-3p hsa-miR-5591-3p hsa-miR-3120-3p hsa-miR-139-5p hsa-miR-34c-5p hsa-miR-199a-3p hsa-miR-143-3p hsa-miR-144-5p hsa-miR-6503-5p hsa-miR-4709-3p hsa-miR-155-5p hsa-miR-323a-3p hsa-miR-152-3p hsa-miR-451a hsa-miR-6764-3p hsa-miR-4789-3p hsa-miR-708-3p hsa-miR-1185-2-3p hsa-miR-641 hsa-miR-7151-5p hsa-miR-203a-3p hsa-miR-5701 hsa-miR-193a-3p hsa-miR-198 hsa-miR-301a-5p
hsa-miR-2861 hsa-miR-492 hsa-miR-127-3p hsa-miR-142-5p hsa-miR-638 hsa-miR-6802-5p hsa-miR-206 hsa-miR-23a-3p hsa-miR-214-3p hsa-miR-376a-3p hsa-miR-128-3p hsa-miR-3144-3p hsa-miR-92a-1-5p hsa-miR-486-5p hsa-miR-181a-5p hsa-miR-6074 hsa-miR-432-5p hsa-miR-16-5p hsa-miR-574-3p hsa-miR-203a-5p hsa-miR-452-5p hsa-miR-196a-5p hsa-miR-141-3p hsa-miR-541-5p hsa-miR-133b
hsa-miR-27a-3p hsa-miR-708-5p hsa-miR-34a-3p hsa-miR-18b-5p hsa-miR-376c-3p hsa-miR-194-5p hsa-miR-1199-3p hsa-miR-3134 hsa-miR-22-3p hsa-miR-6824-3p hsa-miR-503-5p hsa-miR-494-3p hsa-miR-449a hsa-miR-96-5p hsa-miR-4641 hsa-let-7e-5p hsa-miR-148a-3p hsa-miR-34a-5p hsa-let-7c-5p hsa-miR-6731-3p hsa-miR-3617-5p hsa-miR-3690 hsa-miR-208a-3p hsa-miR-126-3p hsa-miR-224-5p
hsa-miR-17-5p hsa-miR-422a hsa-miR-23b-3p hsa-miR-105-5p hsa-miR-6867-5p hsa-miR-7853-5p hsa-miR-95-3p hsa-miR-29b-1-5p hsa-miR-4643 hsa-miR-145-5p hsa-miR-18a-5p hsa-miR-29c-3p hsa-miR-199a-5p hsa-miR-200a-3p hsa-miR-448 hsa-miR-195-5p hsa-miR-146a-5p hsa-miR-221-3p hsa-miR-125b-5p hsa-miR-30a-5p hsa-miR-4527 hsa-miR-223-3p hsa-miR-1185-1-3p hsa-miR-892b hsa-miR-140-5p
hsa-miR-124-3p hsa-miR-885-5p hsa-let-7b-5p hsa-miR-196b-5p hsa-miR-518c-3p hsa-miR-101-3p hsa-miR-1285-5p hsa-miR-200c-3p hsa-let-7a-5p hsa-miR-663a hsa-miR-26a-5p hsa-miR-550a-3p hsa-miR-5572 hsa-miR-125a-5p hsa-miR-585-3p hsa-miR-365a-3p hsa-miR-145-3p hsa-let-7f-2-3p
